preaxial polydactyly II
Rattus norvegicus, Alliance of Genome Resources disease annotations

A polydactyly characterized by the presence of 3 phalanges within the thumb that has material basis in heterozygous mutation in the ZRS, a regulatory element of SHH, on chromosome 7q36.

Identifier: DOID:0060986
Synonyms: polydactyly of a triphalangeal thumb; POLYDACTYLY OF TRIPHALANGEAL THUMB; PPD2; TPT; TPT-PS syndrome; triphalangeal thumb with polydactyly
Parent terms: is a autosomal dominant disease; is a Congenital Foot Deformities; is a Preaxial Polydactyly
Evidence codes: IEA electronic annotation

Associated genes (2):
- Lmbr1 (limb development membrane protein 1): implicated via orthology, IEA based on LMBR1 (Hsa)
- Shh (sonic hedgehog signaling molecule): implicated via orthology, IEA based on SHH (Hsa)
